Organism: Homo sapiens
Source: Harmonizome dataset HMDB Metabolites of Enzymes
Set type: metabolite
Association: protein-metabolite associations by manual literature curation
Measurement: association by literature curation

Genes (34):
- PNPLA3 (patatin like domain 3, 1-acylglycerol-3-phosphate O-acyltransferase)
- MGLL (monoglyceride lipase)
- APOE (apolipoprotein E)
- MTTP (microsomal triglyceride transfer protein)
- APOA4 (apolipoprotein A4)
- PLB1 (phospholipase B1)
- P4HB (prolyl 4-hydroxylase subunit beta)
- MOGAT2 (monoacylglycerol O-acyltransferase 2)
- DGAT2 (diacylglycerol O-acyltransferase 2)
- CES1 (carboxylesterase 1)
- CPT1B (carnitine palmitoyltransferase 1B)
- APOB (apolipoprotein B)
- APOA5 (apolipoprotein A5)
- PNLIPRP2 (pancreatic lipase related protein 2 (gene/pseudogene))
- LIPG (lipase G, endothelial type)
- CETP (cholesteryl ester transfer protein)
- CD36 (CD36 molecule (CD36 blood group))
- APOA1 (apolipoprotein A1)
- LIPE (lipase E, hormone sensitive type)
- DGAT1 (diacylglycerol O-acyltransferase 1)
- LPL (lipoprotein lipase)
- SLC27A1 (solute carrier family 27 member 1)
- LIPA (lipase A, lysosomal acid type)
- MOGAT1 (monoacylglycerol O-acyltransferase 1)
- CPT1A (carnitine palmitoyltransferase 1A)
- PNPLA4 (patatin like domain 4, phospholipase and triacylglycerol lipase)
- MOGAT3 (monoacylglycerol O-acyltransferase 3)
- CEL (carboxyl ester lipase)
- APOC3 (apolipoprotein C3)
- LIPF (lipase F, gastric type)
- PNLIP (pancreatic lipase)
- CPT2 (carnitine palmitoyltransferase 2)
- LIPC (lipase C, hepatic type)
- PNLIPRP1 (pancreatic lipase related protein 1)

Gene list: TG(18:2(9Z,12Z)/24:1(15Z)/18:2(9Z,12Z))
Link: http://www.hmdb.ca/metabolites/HMDB52606
